oculocutaneous albinism type IV
Homo sapiens, Rat Genome Database disease ontology annotations

An oculocutaneous albinism that has material basis in an autosomal recessive mutation of the SLC45A2 gene on chromosome 5p13.2.

Identifier: DOID:0070098
Synonyms: OCA4; oculocutaneous albinism type 4
Parent terms: is a Nonsyndromic Oculocutaneous Albinism
Evidence codes: EXP inferred from experiment; IAGP association of genotype and phenotype

Genes annotated directly (2):
- MITF (melanocyte inducing transcription factor): IAGP from ClinVar PMID:25741868
- SLC45A2 (solute carrier family 45 member 2): EXP from CTD; IAGP from ClinVar; IAGP from OMIM; 16 more
